PD229000
Homo sapiens, Probes & Drugs

Targets (7):
- ALDH1A1 (aldehyde dehydrogenase 1 family member A1): biochemical pActivity 4.55
- AMPC: biochemical pActivity 5.85
- FFP: biochemical pActivity 4.55
- KDM4E (lysine demethylase 4E): biochemical pActivity 4.45
- MAPK1 (mitogen-activated protein kinase 1): biochemical pActivity 4.4
- NPSR1 (neuropeptide S receptor 1): biochemical pActivity 5.0
- SKA: biochemical pActivity 4.75
